Organism: Gallus gallus
Source: Gene Ontology annotations
Aspect: molecular function
Evidence codes: IEA electronic annotation

Genes annotated directly (1):
- NKX3-1 (NK3 homeobox 1): enables, IEA

GO term: MADS box domain binding
Binding to a MADS box domain, a protein domain that encodes the DNA-binding MADS domain. The MADS domain binds to DNA sequences of high similarity to the motif CC[A/T]6GG termed the CArG-box. MADS-domain proteins are generally transcription factors. The length of the MADS-box is in the range of 168 to 180 base pairs.
Identifier: GO:0097162
Parent terms: is a protein domain specific binding
